Gene set: GOBP_UDP_N_ACETYLGLUCOSAMINE_TRANSMEMBRANE_TRANSPORT
Species: Mus musculus
Database: MSigDB 2026.2.Mm, GO biological process
Description: UDP-N-acetylglucosamine transmembrane transport
Exact source: GO:1990569

Members (6):
- Slc35a3 (solute carrier family 35 (UDP-N-acetylglucosamine (UDP-GlcNAc) transporter), member 3)
- Slc35b4 (solute carrier family 35, member B4)
- Slc35d1 (solute carrier family 35 (UDP-glucuronic acid/UDP-N-acetylgalactosamine dual transporter), member D1)
- Slc35d2 (solute carrier family 35, member D2)
- Slc35g3 (solute carrier family 35, member G3)
- Tmem241
